RNA nuclease activity
Candida tropicalis MYA-3404, Gene Ontology annotations

Catalysis of the cleavage of phosphodiester bonds in chains of RNA.

Identifier: GO:0004540
Synonyms: ribonuclease activity
Parent terms: is a nuclease activity; is a catalytic activity, acting on RNA
Child terms with annotated genes: RNA endonuclease activity (21); RNA exonuclease activity (2); tRNA-specific ribonuclease activity (4); double-stranded RNA-specific ribonuclease activity (7)
Aspect: molecular function
Evidence codes: IEA electronic annotation

Genes annotated directly: enables, IEA (7):
- CTRG_00930 (uncharacterized protein)
- CTRG_02562 (RNA-binding protein)
- CTRG_03518 (exosome catalytic subunit)
- MSU1 (Msu1p)
- POP4 (RNase P/RNase MRP complex subunit)
- RPP1 (RNA-binding RNA processing protein)
- SSD1 (mRNA-binding translational repressor)

Further genes annotated to more specific terms (23):
RAT1, CDL1, IRE1, CTRG_00781, RNY11, CTRG_02553, CTRG_06175, DBR1, CTRG_05752, KEM1, DCR1, CTRG_01554, CTRG_06050, CTRG_03553, CTRG_01540, CTRG_00792, RBT7, RNH35, CTRG_02213, SEN2, MRPL3, CTRG_02214, CTRG_01006
